Organism: Homo sapiens
Source: Enrichr library Jensen COMPARTMENTS
Set type: proteins located in a subcellular compartment
Resource: http://compartments.jensenlab.org/

Genes (29):
COX5B MT-CO1 COX15 UQCRC1 COXFA4L3 UQCRQ COX5A COXFA4 UGT1A1 COX8C UQCRC2 CYC1 UQCRFS1 COX4I2 COXFA4L2 UQCRB COX8A COX6A2 COX7B COX7B2 COX6A1 UQCR10 COX4I1 COX10 MT-CO2
MT-CO3 PMPCB BCS1L COX7C

Set: Cytochrome complex
